nucleotide catabolic process
Mus musculus, Gene Ontology annotations

The chemical reactions and pathways resulting in the breakdown of nucleotides, any nucleoside that is esterified with (ortho)phosphate or an oligophosphate at any hydroxyl group on the glycose moiety; may be mono-, di- or triphosphate; this definition includes cyclic-nucleotides (nucleoside cyclic phosphates).

Identifier: GO:0009166
Synonyms: nucleotide breakdown; nucleotide catabolism; nucleotide degradation
Parent terms: is a nucleotide metabolic process; is a nucleoside phosphate catabolic process
Child terms with annotated genes: purine nucleotide catabolic process (108); pyrimidine nucleotide catabolic process (16); deoxyribonucleoside triphosphate catabolic process (7); cyclic nucleotide catabolic process (15); ribonucleotide catabolic process (105); diadenosine polyphosphate catabolic process (5); pyridine nucleotide catabolic process (68); flavin adenine dinucleotide catabolic process (1)
Aspect: biological process
Evidence codes: IEA electronic annotation; ISA sequence alignment

Genes annotated directly (1):
- Enpp5 (ectonucleotide pyrophosphatase/phosphodiesterase 5): acts upstream of or within, ISA PMID:11027689

Genes annotated directly: involved in, IEA (4):
Nt5e, Nt5el, Upp1, Upp2

Further genes annotated to more specific terms (125):
- Ada (adenosine deaminase)
- Adpgk (ADP-dependent glucokinase)
- Aldoa (aldolase A, fructose-bisphosphate)
- Aldoart2 (aldolase 1 A, retrogene 2)
- Aldob (aldolase B, fructose-bisphosphate)
- Aldoc (aldolase C, fructose-bisphosphate)
- Ampd3 (adenosine monophosphate deaminase 3)
- Aox1 (aldehyde oxidase 1)
- Art2b (ADP-ribosyltransferase 2b)
- Bcl2l13 (BCL2 like 13)
- Bpgm (2,3-bisphosphoglycerate mutase)
- Cda (cytidine deaminase)
- Cnp (2',3'-cyclic nucleotide 3' phosphodiesterase)
- Col6a1 (collagen, type VI, alpha 1)
- Dctpp1 (dCTP pyrophosphatase 1)
- Dnph1 (2'-deoxynucleoside 5'-phosphate N-hydrolase 1)
- Dpyd (dihydropyrimidine dehydrogenase)
- Dpys (dihydropyrimidinase)
- Dut (deoxyuridine triphosphatase)
- Eno1 (enolase 1, alpha non-neuron)
- Eno2 (enolase 2, gamma neuronal)
- Eno3 (enolase 3, beta muscle)
- Eno4 (enolase 4)
- Enpp1 (ectonucleotide pyrophosphatase/phosphodiesterase 1)
- Entpd1 (ectonucleoside triphosphate diphosphohydrolase 1)
- Entpd4 (ectonucleoside triphosphate diphosphohydrolase 4)
- Entpd5 (ectonucleoside triphosphate diphosphohydrolase 5)
- Entpd6 (ectonucleoside triphosphate diphosphohydrolase 6)
- Entpd7 (ectonucleoside triphosphate diphosphohydrolase 7)
- Ep300 (E1A binding protein p300)
- Fabp1 (fatty acid binding protein 1, liver)
- Fhit (fragile histidine triad gene)
- Fkrp (fukutin related protein)
- Foxk1 (forkhead box K1)
- Foxk2 (forkhead box K2)
- Gale (galactose-4-epimerase, UDP)
- Galk1 (galactokinase 1)
- Galt (galactose-1-phosphate uridyl transferase)
- Gapdh (glyceraldehyde-3-phosphate dehydrogenase)
- Gapdhrt (glyceraldehyde-3-phosphate dehydrogenase, retrotransposed)
- Gapdhrt2 (glyceraldehyde-3-phosphate dehydrogenase, retrotransposed 2)
- Gapdhs (glyceraldehyde-3-phosphate dehydrogenase, spermatogenic)
- Gck (glucokinase)
- Gda (guanine deaminase)
- Gmpr2 (guanosine monophosphate reductase 2)
- Gnat1 (G protein subunit alpha transducin 1)
- Gpi1 (glucose-6-phosphate isomerase 1)
- Gpr87 (G protein-coupled receptor 87)
- Hint1 (histidine triad nucleotide binding protein 1)
- Hk1 (hexokinase 1)
- Hk2 (hexokinase 2)
- Hk3 (hexokinase 3)
- Hkdc1 (hexokinase domain containing 1)
- Hprt1 (hypoxanthine phosphoribosyltransferase 1)
- Hspa12a (heat shock protein family A (Hsp70) member 12A)
- Itpa (inosine triphosphatase (nucleoside triphosphate pyrophosphatase))
- Khk (ketohexokinase)
- Lipa (lipase A, lysosomal acid type)
- Mfsd8 (major facilitator superfamily domain containing 8)
- Mpi (mannose phosphate isomerase)
- Mttp (microsomal triglyceride transfer protein)
- Ncf1 (neutrophil cytosolic factor 1)
- Ncf2 (neutrophil cytosolic factor 2)
- Nnmt (nicotinamide N-methyltransferase)
- Nt5c (5',3'-nucleotidase, cytosolic)
- Nt5c1a (5'-nucleotidase, cytosolic IA)
- Nt5c1b (5'-nucleotidase, cytosolic IB)
- Nt5c2 (5'-nucleotidase, cytosolic II)
- Nt5c3 (5'-nucleotidase, cytosolic III)
- Nt5m (5',3'-nucleotidase, mitochondrial)
- Nudt10 (nudix hydrolase 10)
- Nudt11 (nudix hydrolase 11)
- Nudt12 (nudix hydrolase 12)
- Nudt15 (nudix hydrolase 15)
- Nudt16 (nudix hydrolase 16)
- Nudt17 (nudix hydrolase 17)
- Nudt18 (nudix hydrolase 18)
- Nudt3 (nudix hydrolase 3)
- Nudt4 (nudix hydrolase 4)
- Nudt9 (nudix hydrolase 9)
- Parp14 (poly (ADP-ribose) polymerase family, member 14)
- Pde10a (phosphodiesterase 10A)
- Pde1a (phosphodiesterase 1A, calmodulin-dependent)
- Pde2a (phosphodiesterase 2A, cGMP-stimulated)
- Pde4a (phosphodiesterase 4A, cAMP specific)
- Pde4b (phosphodiesterase 4B, cAMP specific)
- Pde4c (phosphodiesterase 4C, cAMP specific)
- Pde4d (phosphodiesterase 4D, cAMP specific)
- Pde5a (phosphodiesterase 5A, cGMP-specific)
- Pde7a (phosphodiesterase 7A)
- Pde7b (phosphodiesterase 7B)
- Pde8a (phosphodiesterase 8A)
- Pde8b (phosphodiesterase 8B)
- Pde9a (phosphodiesterase 9A)
- Pfkfb1 (6-phosphofructo-2-kinase/fructose-2,6-biphosphatase 1)
- Pfkfb2 (6-phosphofructo-2-kinase/fructose-2,6-biphosphatase 2)
- Pfkfb3 (6-phosphofructo-2-kinase/fructose-2,6-biphosphatase 3)
- Pfkfb4 (6-phosphofructo-2-kinase/fructose-2,6-biphosphatase 4)
- Pfkl (phosphofructokinase, liver, B-type)
- Pfkm (phosphofructokinase, muscle)
- Pfkp (phosphofructokinase, platelet)
- Pgam1 (phosphoglycerate mutase 1)
- Pgam2 (phosphoglycerate mutase 2)
- Pgk1 (phosphoglycerate kinase 1)
- Pgk2 (phosphoglycerate kinase 2)
- Pklr (pyruvate kinase liver and red blood cell)
- Pkm (pyruvate kinase, muscle)
- Pnp (purine-nucleoside phosphorylase)
- Ran (RAN, member RAS oncogene family)
- Rasl2-9 (RAS-like, family 2, locus 9)
- Samhd1 (SAM domain and HD domain, 1)
- Sarm1 (sterile alpha and HEAT/Armadillo motif containing 1)
- Sirt6 (sirtuin 6)
- Tkfc (triokinase, FMN cyclase)
- Tpi1 (triosephosphate isomerase 1)
- Tymp (thymidine phosphorylase)
- Ucp2 (uncoupling protein 2 (mitochondrial, proton carrier))
- Uox (urate oxidase)
- Upb1 (ureidopropionase, beta)
- Urad (ureidoimidazoline (2-oxo-4-hydroxy-4-carboxy-5) decarboxylase)
- Urah (urate (5-hydroxyiso-) hydrolase)
- Vcp (valosin containing protein)
- Xdh (xanthine dehydrogenase)
- Xpo4 (exportin 4)
- Yap1 (yes-associated protein 1)
